PMC7216198 F8
Homo sapiens, Enrichr library PFOCR Pathways 2023

Study: PMC7216198
Set type: genes read from a pathway figure of a published paper
Resource: https://pfocr.wikipathways.org/

Genes (24):
- H2-BL
- B2M (beta-2-microglobulin)
- H2-Q7
- TAP2 (transporter 2, ATP binding cassette subfamily B member)
- PSMB9 (proteasome 20S subunit beta 9)
- H2-Q4
- IFNG (interferon gamma)
- H2-Q6
- H2-D1
- H2-Q2
- ARG1 (arginase 1)
- H2-Q10
- IRF1 (interferon regulatory factor 1)
- PSME1 (proteasome activator subunit 1)
- TAP1 (transporter 1, ATP binding cassette subfamily B member)
- STAT1 (signal transducer and activator of transcription 1)
- GM8909
- H2-K1
- PSMB8 (proteasome 20S subunit beta 8)
- CD34 (CD34 molecule)
- PSME2 (proteasome activator subunit 2)
- GM10499
- HLA-A (major histocompatibility complex, class I, A)
- H2-Q1
